Disease: ablepharon macrostomia syndrome
Species: Homo sapiens
Database: Alliance of Genome Resources disease annotations
Description: A syndrome characterized by ablepharon, macrostomia, abnormal external ears, syndactyly of the hands and feet, dry and coarse skin or redundant folds of skin, absent or sparse hair, genital malformations and developmental delay and that has material basis in heterozygous mutation in the TWIST2 gene on chromosome 2q37.
Identifier: DOID:0060550
Synonyms: AMS
Parent terms: is a autosomal dominant disease; is a syndrome; is a Multiple Abnormalities; is a Macrostomia; is a Eye Abnormalities
Evidence codes: IAGP association of genotype and phenotype; IEA electronic annotation

Associated genes (2):
- TWIST2 (twist family bHLH transcription factor 2): implicated via orthology, IEA based on twist2 (Dre) | implicated, IAGP
- USB1 (U6 snRNA biogenesis phosphodiesterase 1): implicated via orthology, IEA based on usb1 (Dre)
